catsper2
Homo sapiens, Harmonizome dataset GeneRIF Biological Term Annotations

cation channel, sperm associated 2. Calcium ions play a primary role in the regulation of sperm motility. This gene belongs to a family of putative cation channels that are specific to spermatozoa and localize to the flagellum. The protein family features a single repeat with six membrane-spanning segments and a predicted calcium-selective pore region. This gene is part of a tandem repeat on chromosome 15q15; the second copy of this gene is thought to be a pseudogene. Alternatively spliced transcript variants have been found for this gene. [provided by RefSeq, Jan 2014] (NCBI Entrez Gene Database, 117155)

Set type: biological term
Association: gene-biological term associations from literature-supported statements describing functions of genes
Measurement: association by literature curation

Genes (3):
- CACNA1I (calcium voltage-gated channel subunit alpha1 I)
- CATSPER1 (cation channel sperm associated 1)
- CATSPER2 (cation channel sperm associated 2)
